# positive regulation of DNA endoreduplication

Organism: Macaca mulatta
Source: Gene Ontology annotations
Aspect: biological process
Evidence codes: IEA electronic annotation

Any process that activates or increases the frequency, rate or extent of DNA endoreduplication.

Genes annotated directly (2):
- E2F7 (E2F transcription factor 7): involved in, IEA
- E2F8 (E2F transcription factor 8): involved in, IEA

Identifier: GO:0032877
Synonyms: positive regulation of DNA endoreplication; positive regulation of DNA re-duplication; up regulation of DNA endoreduplication; up-regulation of DNA endoreduplication; upregulation of DNA endoreduplication
Parent terms: is a regulation of DNA endoreduplication; is a positive regulation of cell cycle process; is a positive regulation of DNA-templated DNA replication
Regulates: positively regulates DNA endoreduplication
